Organism: Canis lupus familiaris
Source: Gene Ontology annotations
Aspect: biological process
Evidence codes: IBA biological aspect of ancestor; IEA electronic annotation; ISS sequence or structural similarity

Genes annotated directly (3):
- FBXL15 (F-box and leucine rich repeat protein 15): involved in, ISS; IEA
- MASTL (microtubule associated serine/threonine kinase like): involved in, ISS
- BIRC5 (baculoviral IAP repeat containing 5): involved in, ISS

Genes annotated directly: involved in, IBA (7):
- A0A8I3N1C2
- BRSK1 (BR serine/threonine kinase 1)
- CDK2 (cyclin dependent kinase 2)
- CDK3 (cyclin dependent kinase 3)
- CDK4 (cyclin dependent kinase 4)
- CDK6 (cyclin dependent kinase 6)
- NEK2 (NIMA related kinase 2)

Genes annotated directly: involved in, IEA (11):
- KDM8 (lysine demethylase 8)
- LATS1 (large tumor suppressor kinase 1)
- FOXM1 (forkhead box M1)
- CCNA2 (cyclin A2)
- FBXL7 (F-box and leucine rich repeat protein 7)
- PLK1 (polo like kinase 1)
- CHEK2 (checkpoint kinase 2)
- CDC25B
- NES (nestin)
- ABCB1 (ATP binding cassette subfamily B member 1)
- CCNY (cyclin Y)

Genes annotated directly: involved in, IBA; IEA (4):
CDC25A CDC25C CDK1 TPD52L1

GO term: G2/M transition of mitotic cell cycle
The mitotic cell cycle transition by which a cell in G2 commits to M phase. The process begins when the kinase activity of M cyclin/CDK complex reaches a threshold high enough for the cell cycle to proceed. This is accomplished by activating a positive feedback loop that results in the accumulation of unphosphorylated and active M cyclin/CDK complex.
Identifier: GO:0000086
Synonyms: mitotic G2/M transition
Parent terms: is a mitotic cell cycle phase transition; is a cell cycle G2/M phase transition
